# BIOCARTA_FMLP_PATHWAY

Organism: Homo sapiens
Source: MSigDB C2, Enrichment Map gene sets

Genes (30):
PIK3C2G PPP3CA NFKB1 NFATC2 CAMK1 PAK1 NFATC3 NCF1 PLCB1 RAF1 FPR1 CALM1 MAPK14 MAPK3 NCF2 MAP2K3 HRAS PPP3CC RELA GNA15 NFKBIA CAMK1G MAP3K1 MAP2K1 MAP2K2
NFATC4 NFATC1 MAP2K6 RAC1 MAPK1
